meninges sarcoma
Mus musculus, Alliance of Genome Resources disease annotations

Identifier: DOID:7614
Synonyms: meningeal sarcoma; sarcoma of meninges
Parent terms: is a central nervous system sarcoma; is a meningioma
Evidence codes: IEA electronic annotation

Associated genes (1):
- Trp53 (transformation related protein 53): implicated via orthology, IEA based on Tp53 (Rno)
